Transcription factor: ETV3L (ETS variant transcription factor 3 like)
Species: Homo sapiens
Database: ChEA3 tissue library, osteoblast
Content: genes co-expressed with the factor in samples of this tissue

Co-expressed genes (300):
IGLV8-61, RP11-345J4.1, VN1R8P, STOML3, LRRC37A14P, IGHM, RP11-876N24.1, LCE5A, LHX2, PHYHIP, LYPLA1P2, AC009414.1, RP11-416H1.1, PRSS41, ZNF861P, OR4A7P, SEC63P2, PLSCR5, EIF4EBP2P1, HNRNPA1P31, IGKJ3, RP11-162D9.1, RP11-681H10.1, RP11-753G20.2, SLC25A39P2,
IGKV3-15, ZNF519P4, IGHV3-23, WBP1LP8, TUBB8P3, CD52, RP11-96F8.1, RP11-632C17__A.1, TRIM64FP, OR2W6P, KATNBL1P3, NUDT2, HMGB1P5, RSPH14, DHDH, IGHD, TTC9C, TMT1AP1, CHIT1, SPA17, BTBD6P1, RPS15AP5, TIMD4, RP11-216M21.4, CTSV,
AP000687.1, RP11-128B16.5, IGKV1D-39, ADGRF5P2, ADRB1, UBE2L3, KRT78, RP4-800G7.1, SLC22A9, CTD-2158P22.1, ETNPPL, ODAD4, RUMY2, HDDC3, RP11-206P5.1, RP11-147K6.1, AC073135.3, AC008173.1, CD3G, B9D2, CCL3, CKS2, NDUFV2, PRKCB, COPRS,
POLR1H, PSMA1, ERICH6, BCL2A1, NPM1P10, EDARADD, MS4A1, RP5-964H19.2, RPL12P24, CSF2, KRT26, WFDC2, MRPS18A, RP11-546M4.1, GON7, RP11-529J17.1, CCL3L1, MRPL18, BCO1, PSMB1, TULP2, CH17-262O2.1, C6orf52, PSMG2, ATP5PO,
TIGD3, BTG1P1, AC092580.1, CDK5, GCM2, RIPPLY3, PSPHP1, AC091493.1, PRTFDC1, GGH, IGHV1OR15-6, OIP5, RPP40, UQCRFS1, PARD6A, COA3, CELF5, ZNF492, HMSD, APRT, TMEM256, CCL3L3, BIN2, SLC10A2, APOO,
RP11-109M19.4, NUP37, CBR3, GPR85, MRPL47, NDUFS5, POLR2G, CAMK2N2, CDO1, MRPL35, PSMA5, CCM2L, TRMT10C, TMSB15A, COA6, MRPL52, KRT222, TREM2, NDUFS3, TIMM17B, APOM, FRG1, TMSB15B, TBCA, RPA3,
CACYBP, PI3, HAUS1, LRRC74BNL, CENPQ, COQ2, CENPN, ATP5MC3, C11orf98, MRPS9, HINT1, SURF2, GKAP1, CELF4, ATP5PD, GTF3A, LRR1, LAGE3, CKLF, RPL23AP94, TIMM8B, PSMA2, DHRS4L1, CCL11, TCEAL7,
TOMM5, POLR1D, RPSAP67, TOMM6, SLC6A7, BID, SUMO2, PTTG1, ENHO, MRPL27, H2BC9, NEURL3, S100A5, MESP1, MRPS23, RP11-217O12.1, PFDN4, RPP21, SF3B5, ANKRD39, CRLF2, RP11-81M19.3, POMC, NTHL1, PPIH,
NDUFB6, RPL26L1, RUMY3, RANGRF, RBPMS2, HMGN2P31, PSMA6, RP11-329N22.2, RND1, RPL39L, PXMP2, RP11-345J4.5, RXRG, RP11-107C10.1, DEFT1P, MZT1P1, UQCR10, COPS9, ECSCR, SDHAF1, COA4, FDX2, SNAPIN, RBP7, SERPINB4,
RPL29P23, ZNF66, NDUFB9, THYN1, RP11-452G18.2, CDKN3, CENPW, PSMB6, COX6A1, CATSPER1, SPEF1, DPF3, POLE4, RPS15A, GNG5, BTF3, CNFN, DDT, AQP5, OTP, TMEM14C, SARNP, PSMB7, FKBP3, BACC1,
NDUFB8, CFAP119, HPF1, LSM5, C16orf95, MND1, RP11-423H2.1, GNGT2, UQCRQ, MTHFS, RPL32, FGB, PARK7, H3-3A, COXFA4, MRPL14, EMG1, BOLA2, BTK, MRPL51, COX8A, ZMAT5, RBX1, KRABD1, SDHAF3,
ATP23, LAMTOR4, ARL3, MRPS22, GLS2, RP11-108M9.5, PLA2G1B, SFR1, POP5, ZNF285CP, CENPM, LYSET, CHCHD5, TEX30, CHCHD4, ZNHIT3, CXCL11, MRPL46, GTF2A2, CENPS, ATP5MG, MRPS11, RP11-628J14.1, RP11-349A22.2, PAFAH1B3
